PD089123
Homo sapiens, Probes & Drugs

Targets (6):
- ADORA1 (adenosine A1 receptor): biochemical pActivity 6.0
- ADORA3 (adenosine A3 receptor): cellular pActivity 6.31
- AMPC: biochemical pActivity 5.4
- FTL (ferritin light chain): biochemical pActivity 4.6
- LMNA (lamin A/C): biochemical pActivity 5.9
- NPSR1 (neuropeptide S receptor 1): biochemical pActivity 5.1
